Set: regulation of phosphatase activity
Species: Homo sapiens
Database: Harmonizome dataset GO Biological Process Annotations 2023
Description: Any process that modulates the rate or frequency of phosphatase activity. Phosphatases catalyze the hydrolysis of phosphoric monoesters, releasing inorganic phosphate. (Gene Ontology, GO_0010921)
Link: http://amigo.geneontology.org/amigo/term/GO_0010921
Set type: biological process
Association: gene-biological process associations from curated gene annotations
Measurement: association by literature curation

Genes (21):
- PPP6R2 (protein phosphatase 6 regulatory subunit 2)
- PTPA (protein phosphatase 2 phosphatase activator)
- HSP90B1 (heat shock protein 90 beta family member 1)
- CHP1 (calcineurin like EF-hand protein 1)
- PPP6R1 (protein phosphatase 6 regulatory subunit 1)
- PPP1R2 (protein phosphatase 1 regulatory inhibitor subunit 2)
- PPP1R17 (protein phosphatase 1 regulatory subunit 17)
- RIPK3 (receptor interacting serine/threonine kinase 3)
- CHP2 (calcineurin like EF-hand protein 2)
- MTMR9 (myotubularin related protein 9)
- PPP6R3 (protein phosphatase 6 regulatory subunit 3)
- TIPRL (TOR signaling pathway regulator)
- HTT (huntingtin)
- ROCK1 (Rho associated coiled-coil containing protein kinase 1)
- PPP1R2P1 (protein phosphatase 1 regulatory inhibitor subunit 2 pseudogene 1)
- PPP1R2B (PPP1R2 family member B)
- URI1 (URI1 prefoldin like chaperone)
- TSC1 (TSC complex subunit 1)
- PPP1R2C (PPP1R2 family member C)
- CDK5RAP3 (CDK5 regulatory subunit associated protein 3)
- BMP2 (bone morphogenetic protein 2)
